MYF6 (myogenic factor 6)
Homo sapiens, ChEA3, ARCHS4 co-expression library

Content: the 300 genes whose expression follows the factor's most closely across public RNA-seq samples

Co-expressed genes (300):
MYOZ1, MYOT, SLN, PYGM, CASQ1, ANKRD23, CACNA1S, TMOD4, MYBPC1, MYBPC2, TNNT3, TNNI2, CKM, TNNC2, ENO3, AMPD1, KLHL40, MYL1, MYLK2, TXLNB, SMTNL1, TRIM54, STAC3, SMTNL2, KLHL41,
MYH2, RYR1, RPL3L, DUSP13B, MYPN, KLHL38, TNNT1, NRAP, COX6A2, SCN4A, PPP1R3A, ATP2A1, UCP3, TCAP, SYPL2, PDLIM3, ASB10, DHRS7C, HJV, PGAM2, MYADML2, ACTA1, NEB, LRRC30, CMYA5,
MB, FITM1, FBP2, LMOD2, ADSS1, PERM1, MYO18B, XIRP2, SRL, TMEM38A, CACNG1, OBSCN, SMCO1, APOBEC2, FHL3, SGCA, DUSP29, ACTN3, SMPX, JPH1, MYH1, ASB2, ANKRD2, ACTN2, PRKAG3,
TNNC1, TRDN, LDB3, LRRC39, VGLL2, NT5C1A, MYOZ3, SEMA6C, MYL11, COQ8A, JPH2, TRIM63, ASB5, USP13, MYOM3, CA3, RBM24, MUSTN1, FBXO40, MYOM2, MYOM1, KLHL31, CKMT2, ABRA, CLCN1,
CORO6, CSRP3, TTN, STYXL2, UNC45B, MSS51, ADPRHL1, PLPP7, LRRC14B, LRRC2, SPEG, FHL1, PPP1R3C, SMYD1, TPM2, ALPK3, TCEA3, SH3BGR, CAV3, SGCG, KCNJ12, TNNI1, SVIL, KBTBD13, MYH7,
AGL, PACSIN3, PGM1, PFKM, DES, LRRC20, SYNPO2, SHISA4, FXYD1, COX7A1, DCAF6, CALML6, MYL3, PDE4DIP, PFKFB1, MYL2, CAPN3, CLIC5, SYNPO, TACC2, TMEM52, PEBP4, SYNPO2L, IDI2, IP6K3,
RTN2, CACNB1, SLC25A4, DUSP26, PHKA1, DDIT4L, CLTCL1, ART1, ASB12, ZNF106, HSPB6, PKIA, BIN1, MYO18A, YBX3, ART3, KLHL34, PTP4A3, ABLIM2, LBX1, KBTBD12, FYCO1, RPL7P3, DYRK1B, CACNG6,
SRPK3, YIPF7, MACROD1, PRKAA2, NEXN, S100A1, NMRK2, SNTA1, ASB15, GAMT, KLHL30, FBXO32, GPD1L, PPP2R3A, KIF1C, TBX15, SIX1, CFL2, HSPB8, HSPB7, MLIP, HRC, PPP1R27, HHATL, ATP1B4,
CAND2, LMCD1, AK1, SGCD, PPP1R1A, SYNM, OPTN, CAP2, PLCD4, STBD1, MYOZ2, GYS1, RAD23A, ZBTB47, PADI2, FNDC5, AGBL1, SPTB, XIRP1, UBR3, RAPSN, DEPTOR, SLC25A12, TMEM233, MAPK12,
PHKG1, ANKRD39, RHOBTB1, FABP3, ATP2A2, FILIP1, NFE2L1, KCNJ11, MAMSTR, CYB5R1, CASTOR2, GRIP2, CACNA2D1, HSPB2, BTBD1, DMD, EEF1A2, SCN1B, FLNC, CTNNA3, RRAD, CASQ2, LMOD3, ACHE, ZYG11B,
SSPN, NNT, MAST2, MYH7B, CHRNA10, NIPSNAP2, TRIP10, MFN2, OGDH, ASB11, KIF13A, PDLIM5, NOS1, PPP1R3B, CHRND, DNAJB5, RASA4B, EPM2A, FSD2, LRRC38, POPDC3, SETD7, PINK1, EHBP1L1, FILIP1L,
P2RX6, IL17D, RNF123, MAP4, ACO2, PCNT, PGPEP1L, CIMIP2B, DNASE1L1, HSPB3, MYLK4, SAMD4A, CAVIN4, ASB14, CIPC, DUSP3, XPO4, RASA4, ATP1A2, PRKG1, IDH2, EGFLAM, DVL1, CPT1B, TRIM7
